Set: raf1
Organism: Homo sapiens
Source: Harmonizome dataset GeneRIF Biological Term Annotations
Set type: biological term
Association: gene-biological term associations from literature-supported statements describing functions of genes
Measurement: association by literature curation
Raf-1 proto-oncogene, serine/threonine kinase. This gene is the cellular homolog of viral raf gene (v-raf). The encoded protein is a MAP kinase kinase kinase (MAP3K), which functions downstream of the Ras family of membrane associated GTPases to which it binds directly. Once activated, the cellular RAF1 protein can phosphorylate to activate the dual specificity protein kinases MEK1 and MEK2, which in turn phosphorylate to activate the serine/threonine specific protein kinases, ERK1 and ERK2. Activated ERKs are pleiotropic effectors of cell physiology and play an important role in the control of gene expression involved in the cell division cycle, apoptosis, cell differentiation and cell migration. Mutations in this gene are associated with Noonan syndrome 5 and LEOPARD syndrome 2. [provided by RefSeq, Jul 2008] (NCBI Entrez Gene Database, 5894)

Genes (83):
MIR7-1, KLF10, ABL1, VEGFA, MKRN2, MIR7-3, CD209, MAPK8, PEBP1, PTK2B, PDCD6, NEK10, LSP1, PDE8A, ALOX15, PPP2R2A, CASP9, BCL2, GRB10, CCL2, AKT1, FOXM1, SPRY4, PTGS2, MAPK3,
EGFR, TNF, EZH2, BIRC7, PTPN11, RB1, SRC, KSR1, PPP5C, SHOC2, PAQR3, STAT3, BRCC3, RAF1, LAMC2, BRAF, PAK6, ADCY6, SOS1, ADD1, MAP3K11, PAK1, XIAP, CNKSR1, PPP2R5D,
CTNNB1, EGF, MAP2K1, STK3, RASSF1, ASCL1, BAX, ERBIN, KRAS, HSPA5, CLEC7A, BAD, MAP3K5, MIR195, LAMTOR5, NOS1, IL6, CCN4, MAPK14, NF2, CAMK2A, PTK2, MAPK1, SYK, PIN1,
RMDN3, CAMK2G, RAC1, HRAS, LCK, ERBB2, MIR7-2, MAP2K2
